# MC-IXC

Organism: Homo sapiens
Source: Harmonizome dataset Sanger Dependency Map Cancer Cell Line Proteomics
Set type: cell line
Association: gene-cell line associations by differential expression of genes across cell lines
Measurement: protein expression by mass spectrometry

cell line derived from Ewing's Sarcoma Metastasis (Cell Model Passports, SIDM01246)

Higher abundance (98):
ABCE1, ACTR10, ADO, AHCY, ALDH7A1, APC2, APLF, ARHGAP30, ARHGEF1, ATXN10, ATXN7L3B, BDH2, BORCS6, CAD, CCDC81, CDC16, CKB, CMBL, COA4, DDX19A, DDX39B, EIF2S3, EP400, ESD, FDPS,
FHL3, FKBP5, FLJ31662, FNTA, GALM, GDAP1, GNL3, GRWD1, GSTM2, GSTM3, HMGN3-AS1, IGF2BP1, IL1RAP, IPO5, ISYNA1, IWS1, JPH1, KDSR, KPNA3, KPNB1, LIMCH1, LOC105375230, LRRK1, LTA4H, METTL1,
MPP1, MRPS6, NAA10, NAA15, NAA50, NDUFAF2, PAPOLA, PAPSS1, PDIA5, PDS5B, PHF20L1, PHOSPHO1, PITPNB, POP1, PPAT, PPIL1, PPP1CC, PRPF38B, PSAT1, PSPH, PTRHD1, QTRT1, RAB33B, RAN, RANBP6,
RBBP4, RCC2, RPP40, RUVBL1, SIGMAR1, SLC6A16, SLFN11, SNX18, SORD, SRRT, STRBP, TIMM44, TRAPPC12, TUBB4A, TUBB8, UAP1, UBE2E1, UMPS, UTP4, UXT, VRK1, XPO1, XRCC5

Lower abundance (97):
- ABI1 (abl interactor 1)
- ADAM10 (ADAM metallopeptidase domain 10)
- ADAM15 (ADAM metallopeptidase domain 15)
- ADPGK (ADP dependent glucokinase)
- ALDH2 (aldehyde dehydrogenase 2 family member)
- ALDH6A1 (aldehyde dehydrogenase 6 family member A1)
- AMER2 (APC membrane recruitment protein 2)
- ANXA11 (annexin A11)
- ANXA7 (annexin A7)
- AP1G1 (adaptor related protein complex 1 subunit gamma 1)
- ARID3B (AT-rich interaction domain 3B)
- ATP2B3 (ATPase plasma membrane Ca2+ transporting 3)
- BAZ2A (bromodomain adjacent to zinc finger domain 2A)
- BCAM (basal cell adhesion molecule (Lutheran blood group))
- BLOC1S2 (biogenesis of lysosomal organelles complex 1 subunit 2)
- CALCOCO1 (calcium binding and coiled-coil domain 1)
- CALCOCO2 (calcium binding and coiled-coil domain 2)
- CAMK2G (calcium/calmodulin dependent protein kinase II gamma)
- CAV2 (caveolin 2)
- CBLB (Cbl proto-oncogene B)
- CDK16 (cyclin dependent kinase 16)
- CHGB (chromogranin B)
- COL5A2 (collagen type V alpha 2 chain)
- COMTD1 (catechol-O-methyltransferase domain containing 1)
- DAG1 (dystroglycan 1)
- DEF6 (DEF6 guanine nucleotide exchange factor)
- DGKA (diacylglycerol kinase alpha)
- DGKE (diacylglycerol kinase epsilon)
- DHODH (dihydroorotate dehydrogenase (quinone))
- DIS3L2 (DIS3 like 3'-5' exoribonuclease 2)
- DLG2 (discs large MAGUK scaffold protein 2)
- DNAJC3 (DnaJ heat shock protein family (Hsp40) member C3)
- DNM1P26 (dynamin 1 pseudogene 26)
- DST (dystonin)
- EPS8L2 (EPS8 signaling adaptor L2)
- FABP5P11 (fatty acid binding protein 5 pseudogene 11)
- FLOT1 (flotillin 1)
- FLOT2 (flotillin 2)
- FOXRED1 (FAD dependent oxidoreductase domain containing 1)
- FRA1D (fragile site, aphidicolin type, common, fra(1)(p22))
- GALNT7 (polypeptide N-acetylgalactosaminyltransferase 7)
- GDE1 (glycerophosphodiester phosphodiesterase 1)
- GFAP (glial fibrillary acidic protein)
- GOLGA7 (golgin A7)
- GTF2H1 (general transcription factor IIH subunit 1)
- GTPBP6 (GTP binding protein 6)
- HK1 (hexokinase 1)
- IFI35 (interferon induced protein 35)
- IFT74 (intraflagellar transport 74)
- ITGB3 (integrin subunit beta 3)
- KMT2A (lysine methyltransferase 2A)
- KMT2D (lysine methyltransferase 2D)
- KRAS (KRas proto-oncogene, GTPase)
- LARP4B (La ribonucleoprotein 4B)
- LDLR (low density lipoprotein receptor)
- LOC101928860
- LOC442389
- LTN1 (listerin E3 ubiquitin protein ligase 1)
- MED4 (mediator complex subunit 4)
- MISP (mitotic spindle positioning)
- MORC2 (MORC family CW-type zinc finger 2)
- MRFAP1 (Morf4 family associated protein 1)
- MSH3 (mutS homolog 3)
- MYO1G (myosin IG)
- NOAZFP (nucleolar atypical zinc finger)
- NSMCE2 (NSE2 SUMO ligase component of SMC5/6 complex)
- NT5C3A (5'-nucleotidase, cytosolic IIIA)
- OSBPL3 (oxysterol binding protein like 3)
- PARVA (parvin alpha)
- PCSK6 (proprotein convertase subtilisin/kexin type 6)
- PITPNM1 (phosphatidylinositol transfer protein membrane associated 1)
- PPFIBP1 (PPFIB scaffold protein 1)
- PUM2 (pumilio RNA binding family member 2)
- RAF1 (Raf-1 proto-oncogene, serine/threonine kinase)
- RCN1 (reticulocalbin 1)
- RNF149 (ring finger protein 149)
- SDF2L1 (stromal cell derived factor 2 like 1)
- SLC75A1 (solute carrier family 75 member 1)
- SPTY2D1 (SPT2 chromatin protein domain containing 1)
- STX6 (syntaxin 6)
- SYVN1 (synoviolin 1)
- TAPBP (TAP binding protein)
- TFIP11 (tuftelin interacting protein 11)
- TMEM59 (transmembrane protein 59)
- TMEM98 (transmembrane protein 98)
- TMF1 (TATA element modulatory factor 1)
- TRIM2 (tripartite motif containing 2)
- TSLIG1 (tRNA splicing ligase complex subunit 1)
- TXNDC15 (thioredoxin domain containing 15)
- VARS2 (valyl-tRNA synthetase 2, mitochondrial)
- VMA22 (vacuolar ATPase assembly factor VMA22)
- WDR27 (WD repeat domain 27)
- ZC3HAV1 (zinc finger CCCH-type containing, antiviral 1)
- ZC3HAV1L (ZC3HAV1 like)
- ZGPAT (zinc finger CCCH-type and G-patch domain containing)
- ZNF592 (zinc finger protein 592)
- ZNF800 (zinc finger protein 800)

Link: https://cellmodelpassports.sanger.ac.uk/passports/SIDM01246
